Relations of Homo sapiens CGGBP1 in MSigDB transcription factor motif sets, through Pathway Commons

CGGBP1 has its expression controlled by E2F1; EGR1; EGR2; EGR3; EGR4; ELK1; ETS1; ETV7; FOXO4; PITX2; SP1; SPZ1; SREBF1; TCF3; ZIC1.